Disease: cone-rod dystrophy 3
Species: Homo sapiens
Database: Rat Genome Database disease ontology annotations
Description: A cone-rod dystrophy that has material basis in homozygous or compound heterozygous mutation in the ABCA4 gene on chromosome 1p22.
Identifier: DOID:0111013
Synonyms: CORD3
Parent terms: is a cone-rod dystrophy
Evidence codes: EXP inferred from experiment; IAGP association of genotype and phenotype; ISO sequence orthology; ISS sequence or structural similarity

Genes annotated directly (3):
- ABCA4 (ATP binding cassette subfamily A member 4): EXP from CTD; IAGP from ClinVar; IAGP from OMIM; 34 more
- ADAM9 (ADAM metallopeptidase domain 9): ISO from OMIA PMID:20691256
- USH2A (usherin): IAGP from ClinVar PMID:25741868
